Organism: Homo sapiens
Source: miEAA, NPInter precursor

microRNAs (1):
hsa-mir-26a-1

microRNA set: CCDC43
